Compound: UNII-227D9ED2SI
Species: Homo sapiens
Database: DSigDB
Evidence: Therapeutic Target Database

Inhibitor (4):
- AR (androgen receptor)
- ESR1 (estrogen receptor 1)
- ESR2 (estrogen receptor 2)
- NR3C1 (nuclear receptor subfamily 3 group C member 1)
